Organism: Homo sapiens
Source: miEAA, miRTarBase mature

microRNAs (5):
- hsa-miR-24-3p
- hsa-miR-320a-3p
- hsa-miR-371a-3p
- hsa-miR-518f-3p
- hsa-miR-632

microRNA set: PRDX6
